ABarppppa
Caenorhabditis elegans, Alliance of Genome Resources curated wild-type expression

embryonic cell

Identifier: WBbt:0006300
Parent terms: is a embryonic cell

Genes expressed here (3):
- egl-18 (Putative transcription factor egl-18): (Nematoda Life Stage, in situ reporter) PMID:11532911
- elt-6 (Transcription factor elt-6): (Nematoda Life Stage, in situ reporter) PMID:11532911
- hlh-2 (Helix-loop-helix protein hlh-2): (Nematoda Life Stage, immunohistochemistry) PMID:9187144
